ACADM
Homo sapiens, Harmonizome dataset Pathway Commons Protein-Protein Interactions

acyl-CoA dehydrogenase, C-4 to C-12 straight chain. This gene encodes the medium-chain specific (C4 to C12 straight chain) acyl-Coenzyme A dehydrogenase. The homotetramer enzyme catalyzes the initial step of the mitochondrial fatty acid beta-oxidation pathway. Defects in this gene cause medium-chain acyl-CoA dehydrogenase deficiency, a disease characterized by hepatic dysfunction, fasting hypoglycemia, and encephalopathy, which can result in infantile death. Alternatively spliced transcript variants encoding different isoforms have been found for this gene. [provided by RefSeq, Jul 2008] (NCBI Entrez Gene Database, 34)

Link: http://www.ncbi.nlm.nih.gov/gene/34
Set type: interacting protein
Association: protein-protein associations from low-throughput or high-throughput protein-protein interaction data
Measurement: association by data aggregation

Genes (605):
ABCD3, ABCE1, ACOX1, ACTA2, ACTB, ACTBL2, ACTN1, ADH5, ADNP, AFG3L2, AGL, AGO1, AGO2, AHCY, AHNAK, AIFM1, ALB, ALDH2, ALDH3A2, ALDH9A1, ALDOC, ALYREF, AMBRA1, AMPD1, ANK2,
ANXA1, ANXA2, ANXA4, ANXA7, APBA2, APOBEC3B, ARF1, ARID4A, ARID4B, ARID5B, ATAD3B, ATG3, ATG4B, ATG7, ATP5F1A, ATP5F1B, ATP5F1C, ATP5MG, ATP5PO, ATP6AP2, BBX, BCKDHA, BCL11A, BCL11B, BEND3,
BRIX1, BRMS1, BRMS1L, BSG, BUB3, C18orf32, C1QBP, CAD, CALM1, CALML5, CALR, CANX, CAPZB, CARM1, CAT, CBR3, CCT2, CCT3, CCT4, CCT8, CDC5L, CDK2AP1, CDK4, CDYL, CFL1,
CHD3, CHD4, CIRBP, CKAP4, CLIC1, CLTC, CLTCL1, COXFA4, CPSF6, CRKL, CSNK2A1, CSNK2B, CSTB, CTBP1, CTPS1, CTSA, CTSD, CUL3, CYP2C8, CYP4Z2P, DAZAP1, DCD, DDB1, DDOST, DDX1,
DDX17, DDX21, DDX3X, DDX5, DGAT2L7P, DHX15, DHX30, DHX9, DLAT, DLD, DNAJB1, DNAJC10, DNTTIP1, DOK1, DSC2, DSG1, DSP, DUT, DYNC2H1, ECH1, ECI2, EEF1A1, EEF1A2, EEF1B2, EEF1G,
EEF2, EFTUD2, EHMT2, EIF3C, EIF3E, EIF4A1, EIF5A, EIF5A2, ELAVL1, EMSY, ENO1, ENO2, EPDR1, EPPK1, ESD, ETFA, ETFB, EWSR1, EXOSC9, EZR, F7, FAM91A1, FASN, FECH, FLCN,
FLG2, FLNA, FLNB, FNIP1, FTSJ3, FUS, G3BP1, GABARAP, GABARAPL1, GABARAPL2, GAPDH, GART, GATAD1, GATAD2A, GATAD2B, GFAP, GNB2, GPC6, GPT2, GRWD1, GSE1, GSN, GSTP1, GTF2I, GYG1,
GYS1, H1-10, H1-2, H2AC4, H2BC13, H2BC21, H4C6, HACD3, HADHA, HADHB, HDAC1, HDAC2, HDIP1, HERC2, HMG20A, HMG20B, HNRNPA1, HNRNPA2B1, HNRNPA3, HNRNPAB, HNRNPC, HNRNPD, HNRNPDL, HNRNPF, HNRNPH1,
HNRNPH2, HNRNPH3, HNRNPK, HNRNPL, HNRNPM, HNRNPR, HNRNPU, HNRNPUL1, HPRT1, HSD17B10, HSD17B4, HSP90AA1, HSP90AA2P, HSP90AB1, HSP90B1, HSPA1B, HSPA1L, HSPA4, HSPA5, HSPA6, HSPA7, HSPA8, HSPA9, HSPB1, HSPD1,
HSPE1, HSPH1, HUWE1, IDH2, IGF2BP1, IGF2BP3, IGF2R, IGHG2, IGHM, IGKV1-5, IKZF1, IKZF2, ILF2, ILF3, IMPDH2, ING1, ING2, IPO5, JUP, KARS1, KBTBD6, KDM1A, KDM5A, KEAP1, KHSRP,
KPNA1, KPNA3, KPNA4, KPNA6, KRT1, KRT10, KRT13, KRT14, KRT16, KRT17, KRT2, KRT24, KRT3, KRT4, KRT5, KRT6A, KRT6B, KRT6C, KRT75, KRT76, KRT77, KRT82, KRT9, KYAT3, LDHA,
LETM2, LGALS3BP, LGALS7B, LGMN, LMNA, LRRC59, LSM2, LUC7L, LYAR, MAP7D1, MATR3, MBD2, MBD3, MCM3, MCM5, MDH2, MDM2, MIDEAS, MIER1, MIER2, MIER3, MIF, MOV10, MTA1, MTA2,
MTA3, MTHFD1, MTHFD1L, MYBBP1A, MYH9, MYL6, MYO1A, MYO1C, N4BP3, NACA, NAP1L1, NBR1, NCOA7, NEDD4, NEK9, NEURL4, NIF3L1, NIPSNAP1, NIPSNAP2, NME1, NPM1, NRF1, NSMAF, NUCLEOLIN, NUDT1,
NUDT21, NUP153, NUP205, NUP210, NUP214, NUP88, NXF1, PABPC1, PABPC4, PABPN1, PAICS, PCBD1, PCBP1, PCBP2, PDIA3, PDIA6, PFDN2, PFDN5, PFDN6, PFN1, PFN2, PGAM2, PGK1, PHB1, PHF12,
PHF21A, PHGDH, PIP, PKM, PKP1, PLEC, PLEKHA7, PLK1, PLOD1, PLOD3, PLS3, POF1B, POLDIP3, POLR2A, PPIA, PPP2CA, PPP2R1A, PPP2R2B, PRDX1, PRDX2, PRDX3, PRDX4, PRDX6, PRKCI, PRKDC,
PRMT1, PRMT5, PRPF19, PRPF38B, PRPF39, PRPH, PRRC2C, PSMA6, PSMB1, PSMB2, PSMB5, PSMC3, PSMD11, PSMD12, PSMD6, PSMD7, PTBP1, PWP1, PWWP2A, QPCT, RAB15, RAB1A, RAB33B, RAB39A, RAB7A,
RAD17, RANBP6, RB1, RBBP4, RBBP6, RBBP7, RBM14, RBM34, RBM39, RBMXL2, RCBTB1, RCC2, RCN2, RCOR1, RCOR2, RCOR3, RDX, RERE, RFC2, RFC3, RFC4, RGPD6, RO60, RPL10A, RPL10L,
RPL11, RPL12, RPL13, RPL13A, RPL14, RPL15, RPL18, RPL19, RPL21, RPL22, RPL23A, RPL24, RPL27, RPL3, RPL30, RPL31, RPL36, RPL4, RPL5, RPL6, RPL7A, RPL8, RPLP0, RPLP1, RPLP2,
RPN1, RPS10, RPS13, RPS14, RPS16, RPS17, RPS18, RPS19, RPS2, RPS20, RPS23, RPS24, RPS3, RPS4X, RPS5, RPS6, RPS7, RPS8, RPS9, RPTN, RREB1, RSL1D1, RTCB, RUVBL2, S100A11,
S100A16, S100A8, S100A9, SAMHD1, SAP130, SAP30, SAP30L, SDHA, SDHB, SEC23A, SEC24A, SEC24B, SEC24C, SERBP1, SERPINB13, SERPINB2, SERPINB3, SERPINB4, SF3B3, SFN, SFPQ, SIN3A, SIN3B, SINHCAF, SLC1A5,
SLC25A13, SLC25A3, SLC25A5, SNRNP200, SNRNP70, SNRPB, SNRPC, SNRPD1, SNRPD2, SNRPD3, SNRPE, SNRPG, SPTAN1, SPTBN1, SQSTM1, SRP14, SRPRB, SRRT, SRSF1, SRSF3, SRSF5, SRSF7, SSB, SSBP1, SSR4,
STBD1, STRAP, SUDS3, SUMO2, SUMO3, SUMO4, SUN2, SUPT16H, SYNCRIP, SYTL4, TAF15, TAGLN2, TBC1D2B, TBL1XR1, TCP1, TENM3, TEX10, TF, TFG, TGM1, TIA1, TIAL1, TIMM50, TMED10, TMEM160,
TNRC18, TNRC6B, TOP1, TRA2A, TRAP1, TRERF1, TRIM21, TRMT61A, TUBA1A, TUBA1C, TUBA4A, TUBB, TUBB1, TUBB4B, TXN, U2AF2, U2SURP, UBA52, UBC, UBD, UCHL3, UMPS, USP20, USP50, VAPA,
VAPB, VBP1, VDAC2, VIM, VTN, WBP2, WDR11, WDR45B, WDR5, WDR77, XRCC6, XRN2, YAE1, YTHDC2, YWHAB, YWHAE, YWHAZ, ZBTB2, ZMYM2, ZMYM3, ZMYND8, ZNF217, ZNF512B, ZNF516, ZNF521,
ZNF592, ZNF609, ZNF687, ZNF770, ZNF827
